Organism: Homo sapiens
Source: LncTarD

Positively regulated targets (1):
- GCSAM (germinal center associated signaling and motility): Non-small cell lung cancer, protein stability, S100A7/JAB1 signaling pathway(+);cancer progression(+); PMID 29908210

Regulator (lncRNA or gene): TBILA (TGF-beta induced lncRNA)
